# PMC3526356-supp Jem.20121387 JEM 20121387 sm.pdf-47-ZNF197 ZNF197

Organism: Homo sapiens
Source: Enrichr library Rummagene transcription factors
Set type: gene sets mined from supplementary tables of open-access papers
Resource: https://rummagene.com/

Genes (36):
- ZSCAN4 (zinc finger and SCAN domain containing 4)
- ZNF746 (zinc finger protein 746)
- ZNF521 (zinc finger protein 521)
- ZNF516 (zinc finger protein 516)
- ZNF728 (zinc finger protein 728)
- YTHDC2 (YTH N6-methyladenosine RNA binding protein C2)
- ZNF595 (zinc finger protein 595)
- ZNF732 (zinc finger protein 732)
- ZNF251 (zinc finger protein 251)
- ZRANB1 (zinc finger RANBP2-type containing 1)
- ZBTB41 (zinc finger and BTB domain containing 41)
- ZNF263 (zinc finger protein 263)
- ZNF726 (zinc finger protein 726)
- ZNF490 (zinc finger protein 490)
- ZNF804A (zinc finger protein 804A)
- ZYG11B (zyg-11 family member B, cell cycle regulator)
- ZNRF2 (zinc and ring finger 2)
- YES1 (YES proto-oncogene 1, Src family tyrosine kinase)
- PTGR3 (prostaglandin reductase 3)
- ZNF90 (zinc finger protein 90)
- YOD1 (YOD1 deubiquitinase)
- ZNF716 (zinc finger protein 716)
- NOAZFP (nucleolar atypical zinc finger)
- YWHAE (tyrosine 3-monooxygenase/tryptophan 5-monooxygenase activation protein epsilon)
- ZNF398 (zinc finger protein 398)
- ZNF24 (zinc finger protein 24)
- ZNF708 (zinc finger protein 708)
- YME1L1 (YME1 like 1 ATPase)
- ZC2HC1C (zinc finger C2HC-type containing 1C)
- ZNF718 (zinc finger protein 718)
- YEATS2 (YEATS domain containing 2)
- ZC2HC1B (zinc finger C2HC-type containing 1B)
- ZBTB39 (zinc finger and BTB domain containing 39)
- ZNF117 (zinc finger protein 117)
- ZNF362 (zinc finger protein 362)
- YWHAZ (tyrosine 3-monooxygenase/tryptophan 5-monooxygenase activation protein zeta)

Study: PMC3526356
